Organism: Pseudomonas aeruginosa PAO1
Source: Gene Ontology annotations
Aspect: biological process
Evidence codes: IEA electronic annotation

Genes annotated directly (2):
- metH (B12-dependent methionine synthase): involved in, IEA
- folP (dihydropteroate synthase): involved in, IEA

Further genes annotated to more specific terms (25):
- metF (5,10-methylenetetrahydrofolate reductase)
- pabC (4-amino-4-deoxychorismate lyase)
- folB (dihydroneopterin aldolase)
- folK (2-amino-4-hydroxy-6-hydroxymethyldihydropteridine pyrophosphokinase)
- folX (D-erythro-7,8-dihydroneopterin triphosphate 2'-epimerase)
- PA0583 (hypothetical protein)
- soxD (sarcosine oxidase subunit delta)
- glyA3 (serine hydroxymethyltransferase)
- soxB (sarcosine oxidase subunit beta)
- glyA2 (serine hydroxymethyltransferase)
- phhB (pterin-4-alpha-carbinolamine dehydratase)
- folA (dihydrofolate reductase)
- PA5228 (5-formyltetrahydrofolate cyclo-ligase)
- glyA1 (serine hydroxymethyltransferase)
- folC (folylpolyglutamate synthetase)
- trpG (anthranilate synthase component II)
- folD (bifunctional 5,10-methylene-tetrahydrofolate dehydrogenase/ 5,10-methylene-tetrahydrofolate cyclohydrolase)
- PA5539 (GTP cyclohydrolase)
- thrH (phosphoserine phosphatase)
- folE2 (GTP cyclohydrolase I)
- pabB (para-aminobenzoate synthase component I)
- soxA (sarcosine oxidase subunit alpha)
- purU2 (formyltetrahydrofolate deformylase)
- purU1 (formyltetrahydrofolate deformylase)
- folE1 (GTP cyclohydrolase I)

GO term: pteridine-containing compound metabolic process
The chemical reactions and pathways involving any compound containing pteridine (pyrazino(2,3-dipyrimidine)), e.g. pteroic acid, xanthopterin and folic acid.
Identifier: GO:0042558
Synonyms: pteridine and derivative metabolic process; pteridine and derivative metabolism; pteridine-containing compound metabolism
Parent terms: is a metabolic process
Child terms with annotated genes: folic acid-containing compound metabolic process (26); pteridine-containing compound biosynthetic process (21); tetrahydrobiopterin metabolic process (4)
